Organism: Homo sapiens
Source: ChEA3 tissue library, retina
Content: genes co-expressed with the factor in samples of this tissue

Co-expressed genes (300):
FHL3, BAX, IKBKE, CAPN2, ITGB1, NIBAN2, SYNJ2, DCBLD1, HDAC7, TAX1BP3, SSH1, MSRB3, LAMP1, MYOF, EDEM1, ITGA3, ANO10, STEAP3, PLIN3, DCBLD2, UCN2, DLC1, FLNA, ANXA2, FHL2,
SH3BP4, EMP3, GBP3, FRMD6, CLCF1, REXO2, TAGLN2, VEGFC, VCL, LRRC8E, TM4SF1, PLCB3, AXL, FAM114A1, S100A3, FXYD5, IKBIP, GLIPR1, PLK2, CD44, RRAS, VASP, TLN1, MAP7D3, UGCG,
CD58, SZRD1, TRIM14, CAP1, PLEKHN1, IFNWP19, RAI14, ARF6, GNA12, BMAL2, FHOD1, MRC2, CCDC9B, AC093616.4, PARP4, S100A10, SEC24D, LOXL2, PDLIM7, MT2A, SERPINB8, MSN, LGALS1, PALM2AKAP2, BAG3,
SRPX, LRRFIP1, RUNX2, HEXIM1, VDR, TOR4A, CTTN, TNFRSF1A, EHD2, KCNJ5-AS1, ZYX, CDC42EP3, ACTR3, ARHGEF10, GLTP, PML, CSF1, PFN1, TPM4, PAWR, FAS, CREB3L2, RRAS2, INHBA, AC108463.2,
PPP1R18, LAMC1, ACTN1, C12orf75, ANXA1, MGAT4B, TRIM5, CAVIN1, MYH9, PAPSS2, TRAM2, RARG, GALNT2, ASAP1, S100A16, CCN1, CKLF-CMTM1, ARPC2, RHOA, TGOLN2, QSOX1, FKBP1A, VAMP5, NR2F2, ANTXR2,
EVA1A, SLC25A43, FAM86DP, NECAP2, COTL1, ZDHHC7, ULBP3, STC2, ISG15, NMI, LIMS1, GPR39, PDLIM1P4, MTMR11, NQO1, GNAI2, RSU1, ILK, ULBP2, EPHA2, ACO1, BCL10, DLG1, MSANTD3, LPCAT2,
PRSS23, SNX7, CNN2, TGFB1I1, KLHL5, CDKN1A, FAM120A, GNG12, SIPA1, STAT6, SH2B3, MBOAT7, POGLUT3, ARHGAP18, NRGN, RP11-686D22.7, S100A11, SYPL1, EXT1, VIM, FOXC2, NDST1, ITGB5, CAV1, AC098614.2,
RNPEP, ATP8B2, TICAM1, STK17A, RP11-686D22.3, RHBDF1, RAB27B, ACTN4, LOX, PSMD4P1, PTGER4, CD151, IFNE, ATP8B1, ADAM9, PXN, RAB43, ACTB, TMOD3, ADAT3, DYSF, TGM2, HPCAL1, PPM1F, FOSL1,
TEP1, PDGFC, LIPA, PHLDA2, GATA6, ARPC1B, PCED1B, CMTM1, TRIOBP, DNMBP, ERAP1, MYL12A, ZNF703, BCL9L, RAB13, BATF3, CALHM2, LMNA, EIF5A, CORO1C, IRF2BPL, EIF2AK4, TWF2, MMP14, CAPZA1,
CFL1, CLIC1, NEXN, TNFRSF10B, UBASH3B, HTR7P1, TMEM256-PLSCR3, ETHE1, IGFBP7, SERINC2, CTXN1, CYFIP1, RIN1, TUBB6, GCSAM, RHOC, CFAP45, TMEM43, TPCN1, FOXM1, CD59, NACC1, SUCLG2, NAP1L4P1, SLC16A13,
IPO8, AJUBA, ACTR2, EVI2A, RP13-128O4.3, TCF3, PADI3, NDE1, CMTM7, MLXIP, SFRP1, LUZP1, NKX3-2, STEAP1, SLC29A1, MICAL2, HMGA1, CCBE1, MBNL1, GLIS1, ITGA5, ADAMTS12, PARVA, DRAP1, RAVER1,
TNFRSF12A, GBP1, TWIST1, PROCR, TNFRSF10D, TMEM87B, RUNX1, CBR3, PLPP4, CHST3, FMNL3, MT1E, SWAP70, ARHGDIA, APOBEC3B, HTATSF1P2, ESYT1, ALCAM, FOXD1, GJD3, PHLDB1, S100A6, RAP1B, BCL3, ETS1

Transcription factor: ELK3 (ETS transcription factor ELK3)
